Organism: Xenopus tropicalis
Source: Alliance of Genome Resources disease annotations
Evidence codes: IEA electronic annotation

Associated genes (1):
- bach2 (BTB domain and CNC homolog 2): implicated via orthology, IEA based on BACH2 (Hsa)

Disease: immunodeficiency 60
A combined T cell and B cell immunodeficiency characterized by variably decreased immunoglobulin production, decreased T-regulatory cells, overall impaired lymphocyte maturation, inflammatory bowel disease and recurrent sinopulmonary infections that has material basis in heterozygous mutation in the BACH2 gene on chromosome 6q15.
Identifier: DOID:0111954
Synonyms: BRIDA; IMD60; immunodeficiency 60 and autoimmunity; immunodeficiency and autoimmunity, BACH2-related
Parent terms: is a autosomal dominant disease; is a combined T cell and B cell immunodeficiency
